Gene set: myasthenia
Species: Homo sapiens
Database: Harmonizome dataset GeneRIF Biological Term Annotations
Set type: biological term
Association: gene-biological term associations from literature-supported statements describing functions of genes
Measurement: association by literature curation

Genes (76):
ABCB1 AGER AGRN AQP4 C3 CA3 CACNA1S CCL21 CD22 CD276 CD28 CD72 CHRNA1 CHRND CHRNE CIITA CTLA4 CTSV CXCL10 CXCL12 CXCL13 CXCR3 DOK7 ENOX1 ESR1
ESR2 FCGR2A FOXP3 GFPT1 GZMB HLA-A HLA-B HLA-DQA1 HLA-DQB1 HLA-DRA HLA-DRB1 HLA-E HSP90B1 HSPD1 IL10 IL12B IL15 IL17A IL21 IL22 IL32 IL4 IL4R IL6 IL6ST
LGALS1 LRP4 MAPK1 MIR145 MIR146A MIR155 MIR320A MUSK MYAS1 NFATC1 NR3C1 PDCD1 PTPN22 PTPRC RAPSN TGFB1 TLR4 TLR9 TNF TNFSF13B TNIP1 TNNI3 TPMT TTN VDR
VEGFA
